# MAT2B

Organism: Homo sapiens
Source: miEAA, miRTarBase mature

microRNAs (7):
- hsa-let-7b-5p
- hsa-miR-155-5p
- hsa-miR-21-3p
- hsa-miR-26b-5p
- hsa-miR-375-3p
- hsa-miR-377-3p
- hsa-miR-5692a
